CORUM Protein Complexes
Organism: Homo sapiens
Source: Harmonizome
Proteins participating in complexes by manual literature curation

BCR-ABL (p210 fusion protein)-GRB2 complex: GRB2
Shc-Grb2-mSos1 complex, EGF stimulated: GRB2, SHC1, SOS1
  A protein complex that contains Grb2, the adaptor protein Shc and the guanine nucleotide exchange factor Sos (or an ortholog thereof, such as mSos1), and is involved in linking EGFR activation to the p21-Ras pathway. (Gene Ontology, GO_0070619)
Protein kinase A II alpha homodimer complex: PRKAR2A
Ksr1-PP2A holoenzyme complex (Ppp2r1a, Ppp2r2b, Ppp2ca), PDGF stimulated: KSR1, PPP2CA, PPP2R1A, PPP2R2B
CERF complex (CECR2-containing remodeling factor complex): CECR2, SMARCA1
DNA repair complex NEIL2-PNK-Pol(beta)-LigIII(alpha)-XRCC1: LIG3, NEIL2, PDXK, POLB, XRCC1
Cell division cycle complex (CDC27, CDC16, ANAPC7): ANAPC7, CDC16, CDC27
ER-alpha-GRIP1-c-Jun complex: ESR1, GRIP1, JUN
PS1-E-cadherin-catenin complex, brain: CDH1, CDH2, CTNNB1, PSEN1
Respiratory chain complex I (intermediate V/380kD and VI/480kD), mitochondrial: MT-ND1, NDUFA2, NDUFA9, NDUFS2, NDUFS3
hs4 enhancer complex (faster migrating complex): NFKB1, POU2F1, POU2F2, RELA, YY1
IKB(beta)-RELA-cREL complex: NFKBIB, REL, RELA
CRM1-RAN-PHAX-CBC complex (cap binding complex): NCBP1, NCBP2, PHAX, RAN, XPO1
Casein kinase II-HMG1 complex: CSNK2A1, CSNK2A2, CSNK2B, HMGB1
Nucleolar remodeling complex (NoRC complex): BAZ2A, SMARCA5
Cell cycle kinase complex CDC2: CCNB1, CCNB2, CCND1, CDK1, CDKN1A, PCNA
Cell-cell junction complex (CDH1-CTNNB1): CDH1, CTNNB1
SIRT1-HNF4-alpha-PGC-1-alpha complex, in response to fasting: HNF4A, PPARGC1A, SIRT1
Axin-PP2A A-PP2A C-GSK3-beta-beta-catenin complex: AXIN1, CTNNB1, GSK3B, PPP2R5A
Cytosolic multicomponent signaling complex, anti-CD40 stimulated, (Ikbkg, Map3k1, Traf2, Ube2n): IKBKG, MAP3K1, TRAF2, UBE2N
PLC-gamma-1-Lab-Blnk complex, BCR stimulated: BLNK, LAT2, PLCG1
Chromatin assembly complex (CAF-1 complex): CHAF1A, CHAF1B, RBBP4
MRN-TRRAP complex (MRE11A-RAD50-NBN-TRRAP complex): MRE11, NBN, RAD50, TRRAP
DNA polymerase delta complex: POLD1, POLD2, POLD3, POLD4
EGFR-containing signaling complex: EGFR, ERBB2, PIK3C2A, PIK3C2B
PLC-gamma-2-Lab-Blnk complex, BCR stimulated: BLNK, LAT2, PLCG2
ORC complex (origin recognition complex): ORC1, ORC2, ORC3, ORC4, ORC5, ORC6
NEMO-HIF2(alpha)-ARNT complex: ARNT, EPAS1, IKBKG
Ubiquitin-protein ligase (UBE2N, UBE2V2/MMS2): PEDS1-UBE2V1, UBE2N
Phosphatidylinositol 3-kinase complex (PIK3C3, PIK3R4): PIK3C3, PIK3R4
